Compound: SB-381904
Species: Homo sapiens
Database: Probes & Drugs

Targets (6):
- CLK1 (CDC like kinase 1): inhibitor; biochemical pActivity 5.77
- GSK3A (glycogen synthase kinase 3 alpha): biochemical pActivity 6.86
- GSK3B (glycogen synthase kinase 3 beta): biochemical pActivity 6.86
- HSP90B1 (heat shock protein 90 beta family member 1): inhibitor; biochemical pActivity 7.02
- SLK (STE20 like kinase): inhibitor; biochemical pActivity 6.94
- STK10 (serine/threonine kinase 10): inhibitor; biochemical pActivity 6.18
